Gene set: Sendai virus infection
Species: Homo sapiens
Database: Enrichr library DisGeNET
Set type: genes associated with a disease
Resource: https://www.disgenet.org

Genes (11):
IRF3, TRAF3, IFNL1, RIGI, IRF2, IFT54, DHX58, PLAAT4, NLRP3, IFNB1, IFIH1
